# PMC3159106__F2

Organism: Homo sapiens
Source: Harmonizome dataset PFOCR Pathway Figure Associations 2023
Set type: pathway

TLR-mediated myeloid differentiation primary response gene 88 (MyD88)-dependent and TIR domain containing adaptor inducing interferon (IFN)B (TRIF)-dependent signaling pathways (Pathway Figure Optical Character Recognition, )

Genes (15):
CD14, IRF3, LTA, MYD88, TAB2, TAB3, TBK1, TIRAP, TLR1, TLR2, TLR4, TLR5, TLR6, TLR7, TRAF6

Study: PMC3159106
Link: https://pfocr.wikipathways.org/figures/PMC3159106__F2.html
